Organism: Homo sapiens
Source: Gene Ontology annotations
Aspect: biological process
Evidence codes: IDA direct assay

Genes annotated directly (1):
- LGALS8 (galectin 8): involved in, IDA PMID:19268462

GO term: lymphatic endothelial cell migration
The orderly movement of a lymphatic endothelial cell from one site to another in the wall of a lymphatic vessel.
Identifier: GO:1904977
Parent terms: is a endothelial cell migration; part of lymph vessel morphogenesis
